Oligo L5-6 OPALIN LDLRAP1, allen brain
Homo sapiens, Human Reference Atlas ASCT+B tables

Located in: Primary motor cortex
Organ: allen brain
References: Bakken, Trygve E et al. 2021. “Comparative Cellular Analysis of Motor Cortex in Human, Marmoset and Mouse.” Nature 598 (7879): 111–19. https://doi.org/10.1038/s41586-021-03465-8.; https://doi.org/10.1038/s41586-021-03465-8

Gene markers (3):
LOC105376917, OBI1-AS1, OPALIN
